Leukocyte adhesion deficiency type 1
Homo sapiens, DisGeNET, all sources

UMLS: C0398738
Class: Disease or Syndrome

Score 0.3 or more (2):
- ITGB2 (integrin subunit beta 2)
- FERMT3 (FERM domain containing kindlin 3)

Score below 0.1, mostly text-mined (112):
- COL17A1 (collagen type XVII alpha 1 chain)
- ITGAL (integrin subunit alpha L)
- EGFR (epidermal growth factor receptor)
- LAD1 (ladinin 1)
- AKT1 (AKT serine/threonine kinase 1)
- AXL (AXL receptor tyrosine kinase)
- HDAC1 (histone deacetylase 1)
- ITGAM (integrin subunit alpha M)
- PIK3CA (phosphatidylinositol-4,5-bisphosphate 3-kinase catalytic subunit alpha)
- PIK3CB (phosphatidylinositol-4,5-bisphosphate 3-kinase catalytic subunit beta)
- PIK3CD (phosphatidylinositol-4,5-bisphosphate 3-kinase catalytic subunit delta)
- PIK3CG (phosphatidylinositol-4,5-bisphosphate 3-kinase catalytic subunit gamma)
- FOXP3 (forkhead box P3)
- LINC00467 (long independently transcribed non-coding RNA 467)
- UCN3 (urocortin 3)
- MIR214 (microRNA 214)
- MIR326 (microRNA 326)
- MIR423 (microRNA 423)
- MIR451A (microRNA 451a)
- BIRC5 (baculoviral IAP repeat containing 5)
- CASP1 (caspase 1)
- TNFRSF8 (TNF receptor superfamily member 8)
- COL4A5 (collagen type IV alpha 5 chain)
- DDX3X (DEAD-box helicase 3 X-linked)
- DECR1 (2,4-dienoyl-CoA reductase 1)
- DNMT1 (DNA methyltransferase 1)
- E2F3 (E2F transcription factor 3)
- EPHB2 (EPH receptor B2)
- EZH2 (enhancer of zeste 2 polycomb repressive complex 2 subunit)
- FGF2 (fibroblast growth factor 2)
- HGF (hepatocyte growth factor)
- HOXA10 (homeobox A10)
- IGHG3 (immunoglobulin heavy constant gamma 3 (G3m marker))
- CXCL8 (C-X-C motif chemokine ligand 8)
- IL17A (interleukin 17A)
- KDR (kinase insert domain receptor)
- KRAS (KRas proto-oncogene, GTPase)
- GNE (glucosamine (UDP-N-acetyl)-2-epimerase/N-acetylmannosamine kinase)
- NOTCH1 (notch receptor 1)
- MAPK1 (mitogen-activated protein kinase 1)
- MAP2K1 (mitogen-activated protein kinase kinase 1)
- PTEN (phosphatase and tensin homolog)
- RAC2 (Rac family small GTPase 2)
- RAP1A (RAP1A, member of RAS oncogene family)
- RET (ret proto-oncogene)
- SFRP1 (secreted frizzled related protein 1)
- SOX5 (SRY-box transcription factor 5)
- SP1 (Sp1 transcription factor)
- STK11 (serine/threonine kinase 11)
- TEAD4 (TEA domain transcription factor 4)
- THBS1 (thrombospondin 1)
- TP53 (tumor protein p53)
- TWIST1 (twist family bHLH transcription factor 1)
- VCAM1 (vascular cell adhesion molecule 1)
- VEGFA (vascular endothelial growth factor A)
- VIM (vimentin)
- XIST (X inactive specific transcript)
- HMGA2 (high mobility group AT-hook 2)
- SKAP2 (src kinase associated phosphoprotein 2)
- ATG12 (autophagy related 12)
- MTSS1 (MTSS I-BAR domain containing 1)
- DLC1 (DLC1 Rho GTPase activating protein)
- HCP5 (HLA complex P5)
- KCNQ1OT1 (KCNQ1 opposite strand/antisense transcript 1)
- KLRK1 (killer cell lectin like receptor K1)
- WWC1 (WW and C2 domain containing 1)
- SIRT1 (sirtuin 1)
- ATP2C1 (ATPase secretory pathway Ca2+ transporting 1)
- IL37 (interleukin 37)
- RABGEF1 (RAB guanine nucleotide exchange factor 1)
- CD274 (CD274 molecule)
- GOLM1 (golgi membrane protein 1)
- TERF2IP (TERF2 interacting protein)
- TUG1 (taurine up-regulated 1)
- ANKRD40CL (ANKRD40 C-terminal like)
- MEG3 (maternally expressed 3)
- GFOD3P (Gfo/Idh/MocA-like oxidoreductase domain containing 3, pseudogene)
- DANCR (differentiation antagonizing non-protein coding RNA)
- WNT5B (Wnt family member 5B)
- SLC2A10 (solute carrier family 2 member 10)
- SNHG12 (small nucleolar RNA host gene 12)
- CYTOR (cytoskeleton regulator RNA)
- RPLP0P2 (ribosomal protein lateral stalk subunit P0 pseudogene 2)
- CKAP2L (cytoskeleton associated protein 2L)
- FEZF1-AS1 (FEZF1 antisense RNA 1)
- ENKUR (enkurin, TRPC channel interacting protein)
- C5orf34 (chromosome 5 open reading frame 34)
- SNHG5 (small nucleolar RNA host gene 5)
- MIRLET7C (microRNA let-7c)
- MIR144 (microRNA 144)
- MIR150 (microRNA 150)
- MIR200A (microRNA 200a)
- MIR200B (microRNA 200b)
- MIR21 (microRNA 21)
- MIR29C (microRNA 29c)
- MIR409 (microRNA 409)
- MIR432 (microRNA 432)
- CRNDE (colorectal neoplasia differentially expressed)
- MIR650 (microRNA 650)
- CDKN2B-AS1 (CDKN2B and CDKN2A antisense cis and trans regulatory RNA 1)
- HOTAIR (HOX transcript antisense RNA)
- LINC01512 (long independently transcribed non-coding RNA 1512)
- HOXA-AS3 (HOXA cluster antisense RNA 3)
- MIR4270 (microRNA 4270)
- LINC00673 (long independently transcribed non-coding RNA 673)
- LINC01133 (long independently transcribed non-coding RNA 1133)
- TTN-AS1 (TTN antisense RNA 1)
- LINC00707 (long intergenic non-protein coding RNA 707)
- KLRC4-KLRK1 (KLRC4-KLRK1 readthrough)
- HOXA10-AS (HOXA10 antisense RNA)
- LINC-ROR (long independently transcribed non-coding RNA, regulator of reprogramming)
- MIR6839 (microRNA 6839)
